NCIH747
Homo sapiens, Harmonizome dataset CCLE Cell Line Gene Expression Profiles

disease: colorectal adenocarcinoma (Cell Line Ontology, CLO_0008114)

Set type: cell line
Association: gene-cell line associations by differential expression of gene across cell lines
Measurement: gene expression by microarray

High expression (164):
HOXA-AS3, HOXA7, KRT20, ATG12, DNAJC13, NEDD9, LOC100506431, COL4A5, MUC20, HOXA6, FOXJ2, RNF141, RPA3, ZBED2, RGS7, CFLAR-AS1, SNX12, TCHH, NFAT5, SOSTDC1, DDX6, PHLDB2, HERPUD2, SMC5, TMEM106B,
ITPRID2, HOXB9, CAPN6, FAM111B, KRT34, LOC100506929, PDZD11, PABIR2, CBY2, GDA, KRTAP2-2, SERINC5, BTG4, FAM13B, PURB, KLK7, ERBIN, FH, HOXB3, PSG9, ATG3, CAST, KRT23, CACNG6, OR6B1,
HOXB-AS3, HOXA5, HOXA2, MAP6D1, AGFG2, KIF18A, TMEM123, UMPS, STEEP1, DLG1, MRRF, CHRNA10, FMR1, PLSCR2, KRTAP4-1, RAC1, EHF, KRTAP3-1, UEVLD, BDNF-AS, GABARAPL1, CDC42BPA, MPLKIP, TIPARP, DNAH3,
TRA2A, IRAG1-AS1, ZNF185, YEATS2, METTL18, HOTAIRM1, SEC22A, ALKAL2, CDC14B, SPATA19, RBL1, MOS, VTI1A, CLDN9, CSTF2, AMPD3, GPRIN2, PTPN1, RASAL2, MACC1, C7orf25, ZNF195, GSTM4, GALNT5, CHIC1,
ZNF117, KRT32, POU2F3, TPRA1, VGLL1, CBX3, C17orf78, ATRX, OR51B2, AKR1E2, DNAJB1, VSIG10, C1orf116, SLC38A4, PRPF6, CST6, TIPARP-AS1, NAA50, LY6G6C, WFDC8, FIGNL1, UMOD, HOXB5, GSDMB, DPM1,
PRNT, DUSP14, ZDHHC23, PHC3, OR51I1, UBAP2, DCBLD2, KLF4, SEMG1, NUDT16L2P, USP6NL, YWHAB, FBXO3, CYP24A1, KLHL1, LCE2B, IRS4, SAMD12, ELOA2, CSTL1, ESCO2, IQCF3, SIK2, CENPK, UHMK1,
CDCA7L, OGDH, OPN1SW, FUT6, HOXA10, DCTN5, KITLG, RBMX2, KLHL11, PNPLA5, TXN, FGD3, FAM111A, CYTH3

Low expression (119):
MTFR1L, COPS2, POPDC2, USP14, LOC100130856, PLXNA4, CDAN1, CCDC110, DCAF5, LINC00470, AFG3L2, RPF1, MRPL57, CYP27C1, RAB33B, OTOGL, TMEM255A, ARSI, RPRD1A, IER3IP1, NAPG, CSK, MAPK4, HDHD2, OR2C3,
CTNND2, CFAP47, RSBN1, SAP18, NOL4, UBA1, TMEM132D, TEKT5, PADI4, RALBP1, RDH11, TARS3, MYT1L, VAPA, EEIG2, MAGED2, METTL4, SCN3A, ATP5F1A, PPIB, CCDC39, HLTF, TAFA4, CHSY1, HIPK2,
ZNF304, CMPK1, TM2D3, LIAS, LMBR1L, CXXC1, TECRL, ATF2, ZIC1, EIF2B4, GRIK1, FAM219B, SIRT4, HS3ST3B1, ZNF580, SLC35D1, TPST2, RMC1, PGLYRP2, PRAMEF12, ACTR10, BBS4, CHL1, IFT88, EYA2,
TCEA2, GLTPD2, NOX4, ARLN, LINC00485, C12orf57, BPESC1, FGFBP2, ZNF512B, WDR47, MAG, SH3PXD2A, BTBD1, SCG3, ZNF257, FOXP1, LINC02078, TTC33, SLX9, RAB2B, ALKBH5, TRAPPC8, CTTNBP2, LOC100506730, EEF1AKMT1,
AGTR1, DPYS, RAB37, PIGF, TRPM8, UBE2G2, AHCYL1, SFTPA2, DCDC1, SLC12A1, RPE65, THEMIS, ACADM, PPP4R1, WDFY2, SGSM2, FECH, IDH1-AS1, DYM
